Phenotype: Absent dorsal skin creases over affected joints
Species: Homo sapiens
Database: Human Phenotype Ontology gene annotations
Identifier: HP:0001049
Parent terms: is a Abnormal finger flexion crease

Genes with this phenotype in their diseases (1):
- CHST11 (carbohydrate sulfotransferase 11): osteochondrodysplasia, brachydactyly, and overlapping malformed digits (OMIM:618167, 4/10)
